GO term: S-methylmethionine cycle
Species: Xenopus tropicalis
Database: Gene Ontology annotations
Description: A cyclic series of interconversions involving S-methyl-L-methionine, S-adenosyl-L-homocysteine, S-adenosyl-L-methionine, L-homocysteine, and L-methionine. Converts the methionine group of adenosylmethionine back to free methionine, and may serve regulate the cellular adenosylmethionine level.
Identifier: GO:0033528
Parent terms: is a S-methylmethionine metabolic process
Aspect: biological process
Evidence codes: IBA biological aspect of ancestor

Genes annotated directly (1):
- MGC75760 (uncharacterized protein MGC75760): involved in, IBA
